Organism: Rattus norvegicus
Source: miEAA, GO Annotations indirect mature

microRNAs (2):
- rno-miR-146a-5p
- rno-miR-351-3p

microRNA set: plasma membrane signaling receptor complex (GO:0098802)
